Organism: Xenopus tropicalis
Source: Alliance of Genome Resources disease annotations
Evidence codes: IEA electronic annotation

Associated genes (1):
- fbn1 (fibrillin 1): implicated via orthology, IEA based on FBN1 (Hsa)

Further genes annotated to more specific terms (2):
- adamtsl2 (ADAMTS like 2)
- ltbp3 (latent transforming growth factor beta binding protein 3)

Disease: acromicric dysplasia
An osteochondrodysplasia characterized by autosomal dominant inheritance of severe short stature, short hands and feet, joint limitations, mild facial anomalies, skin thickening, and bone abnormalities including delayed bone age, cone-shaped epiphyses, shortened long tubular bones, and ovoid vertebral bodies that has material basis in heterozygous mutation in FBN1 on 15q21.1.
Identifier: DOID:0111243
Synonyms: ACMICD; acromicric skeletal dysplasia; geleophysic dwarfism
Parent terms: is a osteochondrodysplasia; is a Congenital Limb Deformities
Child terms with annotated genes: geleophysic dysplasia (3)
